Organism: Homo sapiens
Source: ChEA3, ARCHS4 co-expression library
Content: the 300 genes whose expression follows the factor's most closely across public RNA-seq samples

Co-expressed genes (300):
FAM221A, CA5A, NPFFR1, ZBTB8B, ZNF713, TCF23, TRIM73, ZNF556, HCAR1, TSLIG3C, ZNF793, IZUMO2, TMEM266, TLCD2, OR7D2, MORN3, TMEM105, SNRPGP3, ZBTB8A, ACBD7, ZNF554, ZNF665, RPL21P28, CATSPERG, AP4S1,
PKD1L2, ATP1A4, KIR3DX1, PRR19, MOGAT3, RILPL1, ZNF774, GTF2IRD2, ZNF716, OLA1P3, NMNAT1, BCL2L15, ADGRD2, ZNF382, DAND5, ELOCP33, NUGGC, LRRC57, MRPS17P1, PCDHB1, TSPAN10, GEMIN6, RBM22P2, C5AR2, ZNF70,
ZNF674, PSPN, ZNF850, CABP4, ZDHHC24, SH2D3A, F2RL3, PPP5D1P, ZNF431, HYKK, SLC35E3, RHBG, ZNF506, MPV17L, XKR9, IHO1, SPIRE2, FOXL2NB, ZNF785, ZNF383, ZBTB3, PLA2G4C, BCAS4, TERB1, RPS6KA5,
GTF2IP7, KIF6, PDCD6IPP2, P2RX5-TAX1BP3, ZNF843, CEACAM22P, SLC36A2, MCF2L2, TCEANC2, PDE4C, PLEKHD1, LRRC74B, LINC02210, PCDHA9, CLN3, SLC25A16, MTND4P30, CNR2, LRRD1, ABCA9, SPACA6, STMND1, CYP27C1, PCDHGA6, CCNB3P1,
STPG1, ZNF891, OPA3, ZNF320, UQCRHL, CATIP, TMEM213, SLC26A8, ZNF969P, HERC2P8, ZNF490, GPR82, AMD1P4, BNIP3P28, GSDMA, SYT14, HERC2P5, XPNPEP3, TMC7, KCTD19, PKD2L2, ZNF99, CATSPERB, ZNF385C, CNKSR3,
IDO2, RDH13, KLC3, DHODH, ATP8B3, PTGES3L, TMEM192, IGHD1-1, IGHD1-14, IGHD1-20, IGHD1-26, IGHD1-7, IGHD1OR15-1A, IGHD1OR15-1B, IGHD2-21, IGHD4-11, IGHD4-17, IGHD4-23, IGHD4-4, IGHD4OR15-4A, IGHD4OR15-4B, IGHD5-12, IGHD5-18, IGHD5-24, IGHD5-5,
IGHD5OR15-5A, IGHD5OR15-5B, IGHD6-13, IGHD6-19, IGHD6-25, IGHD6-6, IGHD7-27, IGHVIII-22-2, TRBD1, TRDD1, TRDD2, TRDD3, NMTRS-TGA3-1, TRIM60P10Y, PDZD7, POLN, ELOCP4, GALNS, NICN1, IGHD3OR15-3A, IGHD3OR15-3B, PXMP4, USHBP1, PCDHGA8, TSPY21P,
KRTAP5-14P, FAAP24, FAM227A, TRIM72, ELOCP13, ACTG1P9, PRSS27, HYPK, BCL2L14, YWHAEP2, CYP3A43, STOML1, CFAP74, ZBTB25, MAS1, SLC52A1, MTFMT, TSPY16P, MTND3P3, TSSC2, GABPB2, PDE11A, SLC14A2, IGHD2OR15-2A, IGHD2OR15-2B,
FER1L5, ANKS4B, ZNF8, ABHD1, ORAI2, EFCAB3, RPL32P26, WFDC1, FAM228B, NCMAP, PAAF1, ELOCP9, KCNG4, ZNF726, SLC9A4, CROCCP3, MSH5, SLC36A3, CDY8P, OLA1P2, BNIP3P37, RNFT2, FBXL18, ZNF486, LRRC36,
SCLY, FBXO48, CA13, ASB18, OPRD1, ZNF396, FUT2, INGX, NR1I3, CHAF1B, RPL21P135, CYP4F8, UNGP1, SFXN2, PHYHD1, LETM2, FAM153CP, IL12RB1, CCDC122, MINAR2, DMC1, DFFB, PCDHA4, NOS1, ZNF829,
IFT22, TAF8, MTND3P20, ZNF568, SLC25A45, HYAL4, COX18, ZNF626, RPS6P20, CCDC150, MDS2, SMIM31, ZNF835, TFAP4, LPO, PGBD4, ZNF321P, INSL6, ZNF557, PABIR3, LRTOMT, CFAP92, GALR1, PRSS40A, CCDC200,
BLTP2, E2F3P2, TRAPPC2, ZNF500, RASGRP3, TMEM116, OR51B8P, U2AF2, TMPRSS11BNL, DDX50P1, GUSBP5, DAPK2, PROSER3, GSTT4, PCBD2, KCNJ5, ZNF90P3, SCN11A, TMEM68, HAP1, MS4A10, LHFPL5, ACOXL, ASB15, TCTN2

Transcription factor: TBX6 (T-box transcription factor 6)
